Organism: Homo sapiens
Source: Harmonizome dataset GO Biological Process Annotations 2025
Set type: biological process
Association: gene-biological process associations from curated gene annotations
Measurement: association by literature curation

Genes (40):
- ABL1 (ABL proto-oncogene 1, non-receptor tyrosine kinase)
- APOE (apolipoprotein E)
- BCL11A (BCL11 transcription factor A)
- CDKL3 (cyclin dependent kinase like 3)
- CDKL5 (cyclin dependent kinase like 5)
- CLASP2 (cytoplasmic linker associated protein 2)
- CTTN (cortactin)
- DIP2B (DIP2 acetate--CoA ligase B (putative))
- DNM2 (dynamin 2)
- FYCO1 (FYVE and coiled-coil domain autophagy adaptor 1)
- GOLGA4 (golgin A4)
- GSK3B (glycogen synthase kinase 3 beta)
- ISLR2 (immunoglobulin superfamily containing leucine rich repeat 2)
- KIAA0319 (KIAA0319)
- L1CAM (L1 cell adhesion molecule)
- LIMK1 (LIM domain kinase 1)
- MACF1 (microtubule actin crosslinking factor 1)
- MAG (myelin associated glycoprotein)
- MAP3K13 (mitogen-activated protein kinase kinase kinase 13)
- MAPT (microtubule associated protein tau)
- METAP2 (methionyl aminopeptidase 2)
- MT3 (metallothionein 3)
- NRCAM (neuronal cell adhesion molecule)
- NTN1 (netrin 1)
- OLFM1 (olfactomedin 1)
- POU4F2 (POU class 4 homeobox 2)
- PTPRS (protein tyrosine phosphatase receptor type S)
- RNF6 (ring finger protein 6)
- RTN4 (reticulon 4)
- RTN4R (reticulon 4 receptor)
- SEMA3A (semaphorin 3A)
- SEMA3G (semaphorin 3G)
- SEMA6C (semaphorin 6C)
- SEMA6D (semaphorin 6D)
- SEMA7A (semaphorin 7A (JohnMiltonHagen blood group))
- SHTN1 (shootin 1)
- SIN3A (SIN3 transcription regulator family member A)
- TRIM46 (tripartite motif containing 46)
- TWF2 (twinfilin actin binding protein 2)
- ZFYVE27 (zinc finger FYVE-type containing 27)

Set: regulation of axon extension
Any process that modulates the rate, direction or extent of axon extension. (Gene Ontology, GO_0030516)
Link: http://amigo.geneontology.org/amigo/term/GO:0030516
